Organism: Bos taurus
Source: Gene Ontology annotations
Aspect: biological process
Evidence codes: IEA electronic annotation

Genes annotated directly (3):
- SLC29A4 (solute carrier family 29 member 4): involved in, IEA
- SLC22A3 (solute carrier family 22 member 3): involved in, IEA
- SLC22A2 (solute carrier family 22 member 2): involved in, IEA

GO term: histamine uptake
The directed movement of histamine into a cell, typically presynaptic neurons or glial cells. Histamine is a physiologically active amine, found in plant and animal tissue and released from mast cells as part of an allergic reaction in humans.
Identifier: GO:0051615
Synonyms: histamine import
Parent terms: is a neurotransmitter uptake; is a histamine transport
